GO term: taurine:sodium symporter activity
Species: Homo sapiens
Database: Gene Ontology annotations
Description: Enables the transfer of a solute or solutes from one side of a membrane to the other according to the reaction: taurine(out) + Na+(out) = taurine(in) + Na+(in).
Identifier: GO:0005369
Parent terms: is a organic acid:sodium symporter activity; is a taurine transmembrane transporter activity
Aspect: molecular function
Evidence codes: IBA biological aspect of ancestor; IDA direct assay; IEA electronic annotation; IMP mutant phenotype; ISS sequence or structural similarity; TAS traceable author statement

Genes annotated directly (3):
- SLC6A11 (solute carrier family 6 member 11): enables, IEA
- SLC6A13 (solute carrier family 6 member 13): enables, ISS (part of hepatocyte; has target start location external side of plasma membrane; has target end location cytoplasmic side of plasma membrane); ISS (part of liver); IEA
- SLC6A6 (solute carrier family 6 member 6): enables, IDA (has target start location external side of plasma membrane; has target end location cytoplasmic side of plasma membrane) PMID:19074966; IMP (occurs in mononuclear cytotrophoblast cell; has target start location external side of plasma membrane; has target end location cytoplasmic side of plasma membrane) PMID:23519128; IMP PMID:31345061; IDA PMID:31903486; 13 more
